Organism: Homo sapiens
Source: CellMarker 2.0
Tissue: Peripheral blood
Condition: normal

Marker genes (8):
- APOBEC3A (apolipoprotein B mRNA editing enzyme catalytic subunit 3A): experiment (PMID 34721400)
- CD14 (CD14 molecule): experiment (PMID 34721400)
- FCGR3A (Fc gamma receptor IIIa): reported as CD16; experiment (PMID 34721400)
- GBP4 (guanylate binding protein 4): experiment (PMID 34721400)
- HLA-DR: experiment (PMID 34721400)
- MARCKSL1 (MARCKS like 1): experiment (PMID 34721400)
- MARCO (macrophage receptor with collagenous structure): experiment (PMID 34721400)
- TNFRFB2: experiment (PMID 34721400)

Cell type: Intermediate monocyte cell, Peripheral blood
Papers: Immune Response in Severe and Non-Severe Coronavirus Disease 2019 (COVID-26) Infection: A Mechanistic Landscape. Frontiers in immunology 2021 (PMID 34721400)
